Set: PMC6089198 F8
Species: Homo sapiens
Database: Enrichr library PFOCR Pathways 2023
Study: PMC6089198
Set type: genes read from a pathway figure of a published paper
Resource: https://pfocr.wikipathways.org/

Genes (19):
- WNT5A (Wnt family member 5A)
- CTBP2 (C-terminal binding protein 2)
- CHD8 (chromodomain helicase DNA binding protein 8)
- TAP1 (transporter 1, ATP binding cassette subfamily B member)
- APC (APC regulator of Wnt signaling pathway)
- WNK1 (WNK lysine deficient protein kinase 1)
- TAP2 (transporter 2, ATP binding cassette subfamily B member)
- CASP8 (caspase 8)
- H2-EB1
- RNF43 (ring finger protein 43)
- CD4 (CD4 molecule)
- B2M (beta-2-microglobulin)
- AXIN1 (axin 1)
- AXIN2 (axin 2)
- CASP3 (caspase 3)
- BAX (BCL2 associated X, apoptosis regulator)
- HLA-DRB5 (major histocompatibility complex, class II, DR beta 5)
- CASP7 (caspase 7)
- WNT3 (Wnt family member 3)
